PMC4641525-NIHMS708320-supplement-Supplementary Table 3.xlsx-DE signatures-CA 24Hrs DOWN
Homo sapiens, Enrichr library Rummagene signatures

Study: PMC4641525
Set type: gene sets mined from supplementary tables of open-access papers
Resource: https://rummagene.com/

Labelled down (88):
DKK2, TYROBP, HSD11B1, ZNF467, NOD2, TNFSF13B, ATXN1, S100A4, CCL15, PYHIN1, PRTN3, QPCT, BASP1, GNG11, CX3CR1, NCALD, BNIP3L, CHPT1, TENT5A, CSF3R, LGALS1, PGAP1, FXYD5, BST1, PTPRO,
C3, INPP4B, SLCO4C1, CITED2, RPL27A, IL1RN, TMEM170B, RNASE3, PIP4P2, PCNX1, IPCEF1, IL18R1, CA13, CCL5, PRKAR2B, ST3GAL6, MSRB3, IL18, ANXA1, RNASE2, CSF2RB, EGR1, RIN2, FYB1, TMC8,
TAF9B, TFEC, ERLIN2, ALOX5AP, CASP1, SLC7A11, AQP3, PROCR, DGKG, SEMG1, SEMG2, TM6SF1, GABRA4, TRERF1, PRAM1, ARHGAP15, HCST, PTPRC, ADAMTS5, GPR85, MGAT4A, CCL23, PRICKLE1, ID2, ASAP1,
ITPRID2, STAR, ANKRD55, RXFP1, CD36, S100A6, MNDA, DNM1, SYT11, PRSS12, FRY, YPEL2, RGS18
